Gene list: KYSE-140
Species: Homo sapiens
Database: Harmonizome dataset COSMIC Cell Line Gene CNV Profiles
Description: disease: carcinoma, squamous cell (Cell Line Ontology, CLO_0007128)
Set type: cell line
Association: gene-cell line associations by copy number variation of gene across cell lines
Measurement: copy number variation by microarray

High copy number (32):
KLHL24, YEATS2, SNHG33, KLHL6, B3GNT5, LAMP3, MCCC1, MCF2L2, ATP11B, DCUN1D1, KRTAP5-7, KRTAP5-9, KRTAP5-8, KRTAP5-11, KRTAP5-10, NADSYN1, FXR1, FLJ46066, DNAJC19, FLJ42102, DHCR7, SHANK2-AS3, MIR3664, FADD, MIR548K,
PPFIA1, ANO1, CTTN, SOX2-OT, SOX2, SHANK2-AS1, SHANK2

Low copy number (5):
- FAM47A (family with sequence similarity 47 member A)
- PSG6 (pregnancy specific beta-1-glycoprotein 6)
- DMD (dystrophin)
- PSG4 (pregnancy specific beta-1-glycoprotein 4)
- LOC284344 (uncharacterized LOC284344)
